# behavioral response to nicotine

Organism: Mus musculus
Source: Gene Ontology annotations
Aspect: biological process
Evidence codes: IEA electronic annotation; IGI genetic interaction; IMP mutant phenotype; ISO sequence orthology

Any process that results in a change in the behavior of an organism as a result of a nicotine stimulus.

Genes annotated directly (12):
- Chrna5 (cholinergic receptor, nicotinic, alpha polypeptide 5): involved in, ISO; IEA
- Oprl1 (opioid receptor-like 1): involved in, ISO
- Chrnb2 (cholinergic receptor nicotinic beta 2 subunit): acts upstream of or within, IMP PMID:11955523; IMP PMID:12876201; IMP PMID:15464132; IMP PMID:16965547; 1 more | involved in, ISO
- Chrna3 (cholinergic receptor, nicotinic, alpha polypeptide 3): acts upstream of or within, IMP PMID:15275829 | involved in, IEA; ISO
- Grm2 (glutamate receptor, metabotropic 2): involved in, ISO; IEA
- Ppara (peroxisome proliferator activated receptor alpha): involved in, ISO; IEA
- Htr2c (5-hydroxytryptamine (serotonin) receptor 2C): involved in, ISO
- Chrna4 (cholinergic receptor, nicotinic, alpha polypeptide 4): acts upstream of or within, IMP PMID:15528443 | involved in, IEA; ISO
- Chrnb4 (cholinergic receptor, nicotinic, beta polypeptide 4): acts upstream of or within, IMP PMID:15275829; IMP PMID:15537871
- Chrna7 (cholinergic receptor, nicotinic, alpha polypeptide 7): acts upstream of or within, IGI with Chrnb2 PMID:17470777
- Chrna6 (cholinergic receptor, nicotinic, alpha polypeptide 6): involved in, IMP PMID:24266758; IEA
- Chrnb1 (cholinergic receptor nicotinic beta 1 subunit): involved in, IEA; ISO

Identifier: GO:0035095
Synonyms: behavioural response to nicotine
Parent terms: is a adult behavior; part of response to nicotine
